# spermatogenic failure 98

Organism: Homo sapiens
Source: Alliance of Genome Resources disease annotations
Evidence codes: IAGP association of genotype and phenotype

A spermatogenic failure characterized by male infertility due to multiple morphologic abnormalities of the flagella or nonobstructive azoospermia that has material basis in homozygous or compound heterozygous mutation in the CFAP54 gene on chromosome 12q23.

Associated genes (1):
- CFAP54 (cilia and flagella associated protein 54): implicated, IAGP

Identifier: DOID:0070727
Synonyms: SPGF98
Parent terms: is a autosomal recessive disease; is a spermatogenic failure
